# Mgl_5, allen brain

Organism: Homo sapiens
Source: Human Reference Atlas ASCT+B tables
Organ: allen brain
References: Siletti, Kimberly et al. 2022. "Transcriptomic diversity of cell types across the adult human brain." bioRxiv. https://doi.org/10.1101/2022.10.12.511898; https://doi.org/10.1101/2022.10.12.511898

Gene markers (2):
APBB1IP TTR

Located in: brain
